Structure: cervix uteri squamous epithelium
Species: Mus musculus
Database: Alliance of Genome Resources curated wild-type expression
Identifier: EMAPA:36863
Parent terms: part of epithelial layer of cervix uteri
Aspect: anatomical structure

Genes expressed here (2):
- Atp6v0a4 (ATPase, H+ transporting, lysosomal V0 subunit A4): (TS28, knock-in reporter) PMID:27368196
- Atp6v1f (ATPase, H+ transporting, lysosomal V1 subunit F): (TS28, immunohistochemistry) PMID:27368196
